Organism: Saccharomyces cerevisiae S288C
Source: Gene Ontology annotations
Aspect: biological process
Evidence codes: IBA biological aspect of ancestor; IMP mutant phenotype; IPI physical interaction

Genes annotated directly (4):
- HAP1 (Hap1p): involved in, IMP PMID:17785431
- RAP1 (DNA-binding transcription factor RAP1): involved in, IPI with SIR4 PMID:11689698; IPI with SIR3 PMID:11689698
- SCC2 (cohesin-loading factor complex subunit SCC2): involved in, IMP PMID:10882066; IBA
- SCC4 (cohesin-loading factor complex subunit SCC4): involved in, IMP PMID:10882066

GO term: establishment of protein localization to chromatin
The directed movement of a protein to a part of a chromosome that is organized into chromatin.
Identifier: GO:0071169
Synonyms: establishment of protein localisation to chromatin
Parent terms: is a establishment of protein localization to chromosome
